# positive regulation of G2/M transition of mitotic cell cycle

Organism: Nakaseomyces glabratus CBS 138
Source: Gene Ontology annotations
Aspect: biological process
Evidence codes: IEA electronic annotation

Any signaling pathway that activates or increases the activity of a cell cycle cyclin-dependent protein kinase to modulate the switch from G2 phase to M phase of the mitotic cell cycle.

Genes annotated directly: acts upstream of or within, IEA (7):
- CAGL0I04422g
- CAGL0E05720g
- CAGL0J03872g
- CAGL0D04620g
- CAGL0J11638g
- HOG1 (mitogen-activated protein kinase HOG1)
- CAGL0G03047g

Further genes annotated to more specific terms (1):
RIM15

Identifier: GO:0010971
Synonyms: positive regulation of mitotic entry
Parent terms: is a regulation of G2/M transition of mitotic cell cycle; is a positive regulation of mitotic cell cycle phase transition; is a positive regulation of cell cycle G2/M phase transition
Regulates: positively regulates G2/M transition of mitotic cell cycle
Child terms with annotated genes: positive regulation of G2/M transition of mitotic cell cycle involved in cellular response to nitrogen starvation (1)
